# Mineralocorticoid biosynthesis

Organism: Rattus norvegicus
Source: Reactome, Enrichment Map gene sets
Note: members projected from human orthologs

Genes (9):
Cga, Cyp11b2, Cyp21a1, Hsd3b, Hsd3b1, Hsd3b2, Hsd3b5, Hsd3b5-ps1, Lhb

Identifier: R-RNO-193993.1
